Organism: Homo sapiens
Source: Harmonizome dataset Pathway Commons Protein-Protein Interactions
Set type: interacting protein
Association: protein-protein associations from low-throughput or high-throughput protein-protein interaction data
Measurement: association by data aggregation

Genes (6):
UBC, PUM2, QKI, DZIP1, DAZL, BOLL

Gene list: DAZ4
deleted in azoospermia 4. This gene is a member of the DAZ gene family and is a candidate for the human Y-chromosomal azoospermia factor (AZF). Its expression is restricted to premeiotic germ cells, particularly in spermatogonia. It encodes an RNA-binding protein that is important for spermatogenesis. Four copies of this gene are found on chromosome Y within palindromic duplications; one pair of genes is part of the P2 palindrome and the second pair is part of the P1 palindrome. Each gene contains a 2.4 kb repeat including a 72-bp exon, called the DAZ repeat; the number of DAZ repeats is variable and there are several variations in the sequence of the DAZ repeat. Each copy of the gene also contains a 10.8 kb region that may be amplified; this region includes five exons that encode an RNA recognition motif (RRM) domain. This gene contains two copies of the 10.8 kb repeat. Alternatively spliced transcript variants encoding different isoforms have been described. [provided by RefSeq, Feb 2011] (NCBI Entrez Gene Database, 57135)
Link: http://www.ncbi.nlm.nih.gov/gene/57135
